Therapeutic Target Database, clinical trial target

Drugs by highest clinical status
Phase 2: CROMOGLYCATE LISETIL HYDROCHLORIDE (modulator); URO-902

Function: Potassium channel activated by both membrane depolarization or increase in cytosolic Ca(2+) that mediates export of K(+). It is also activated by the concentration of cytosolic Mg(2+). Its activation dampens the excitatory events that elevate the cytosolic Ca(2+) concentration and/or depolarize the cell membrane. It therefore contributes to repolarization of the membrane potential. Plays a key role in controlling excitability in a number of systems, such as regulation of the contraction of smooth muscle, the tuning of hair cells in the cochlea, regulation of transmitter release, and innate immunity. In smooth muscles, its activation by high level of Ca(2+), caused by ryanodine receptors in the sarcoplasmic reticulum, regulates the membrane potential. In cochlea cells, its number and kinetic properties partly determine the characteristic frequency of each hair cell and thereby helps to establish a tonotopic map. Kinetics of KCNMA1 channels are determined by alternative splicing, phosphorylation status and its combination with modulating beta subunits. Highly sensitive to both iberiotoxin (IbTx) and charybdotoxin (CTX).
Class: Voltage-gated ion channel
Synonyms: hSlo; Slowpoke homolog; Slo1; Slo-alpha; Slo homolog; SLO; MaxiK; Maxi K channel; KCa1.1; KCNMA; K(VCA)alpha; Calcium-activated potassium channel, subfamily M subunit alpha-1; Calcium-activated potassium channel subunit alpha-1; BKCA alpha; BK channel
Gene: KCNMA1
Target: Calcium-activated potassium channel KCa1.1 (KCNMA1)
